Distal Muscular Dystrophies
Homo sapiens, DisGeNET, all sources

UMLS: C0751336
Class: Disease or Syndrome

Score 0.3 or more (6):
- MYH7 (myosin heavy chain 7)
- TTN (titin)
- HSPB8 (heat shock protein family B (small) member 8)
- MATR3 (matrin 3)
- GNE (glucosamine (UDP-N-acetyl)-2-epimerase/N-acetylmannosamine kinase)
- DYSF (dysferlin)

Score below 0.1, mostly text-mined (24):
- DES (desmin)
- ANO5 (anoctamin 5)
- CAV3 (caveolin 3)
- FLNC (filamin C)
- MYOT (myotilin)
- NEB (nebulin)
- ADSS1 (adenylosuccinate synthase 1)
- ACTA1 (actin alpha 1, skeletal muscle)
- DMD (dystrophin)
- SQSTM1 (sequestosome 1)
- ACTB (actin beta)
- CRYAB (crystallin alpha B)
- DSG2 (desmoglein 2)
- FHL1 (four and a half LIM domains 1)
- LAMA2 (laminin subunit alpha 2)
- PIK3C2A (phosphatidylinositol-4-phosphate 3-kinase catalytic subunit type 2 alpha)
- POLG (DNA polymerase gamma, catalytic subunit)
- RYR1 (ryanodine receptor 1)
- TIA1 (TIA1 cytotoxic granule associated RNA binding protein)
- DNAJB6 (DnaJ heat shock protein family (Hsp40) member B6)
- LDB3 (LIM domain binding 3)
- SYNM (synemin)
- OBSCN (obscurin, cytoskeletal calmodulin and titin-interacting RhoGEF)
- PSMG3 (proteasome assembly chaperone 3)
